MAPK14
Homo sapiens, Harmonizome dataset Pathway Commons Protein-Protein Interactions

mitogen-activated protein kinase 14. The protein encoded by this gene is a member of the MAP kinase family. MAP kinases act as an integration point for multiple biochemical signals, and are involved in a wide variety of cellular processes such as proliferation, differentiation, transcription regulation and development. This kinase is activated by various environmental stresses and proinflammatory cytokines. The activation requires its phosphorylation by MAP kinase kinases (MKKs), or its autophosphorylation triggered by the interaction of MAP3K7IP1/TAB1 protein with this kinase. The substrates of this kinase include transcription regulator ATF2, MEF2C, and MAX, cell cycle regulator CDC25B, and tumor suppressor p53, which suggest the roles of this kinase in stress related transcription and cell cycle regulation, as well as in genotoxic stress response. Four alternatively spliced transcript variants of this gene encoding distinct isoforms have been reported. [provided by RefSeq, Jul 2008] (NCBI Entrez Gene Database, 1432)

Link: http://www.ncbi.nlm.nih.gov/gene/1432
Set type: interacting protein
Association: protein-protein associations from low-throughput or high-throughput protein-protein interaction data
Measurement: association by data aggregation

Genes (1517):
SNRPA1, RANBP17, ADRM1, ILF3, ANXA1, H2AC14, DYRK1A, TRIM24, H3C2, SNX7, EPHA2, NKIRAS2, ATP6V1A, SSB, IRF9, RPSA, AP2A1, SNX4, FAM120A, EIF4EBP1, RNF2, UTRN, TRRAP, KRT16, LCK,
RINT1, SGK3, TBC1D1, EIF2B3, DCTPP1, PHKG2, CASK, VPS37B, DOCK1, GNA15, RALB, PAK2, HNRNPDL, ACOX1, DOCK5, PRKCG, ADCK1, DDX21, NFKB1, NFATC4, RAB17, RPS28, NSMCE3, RHOA, CHMP6,
KMT2C, MOB3B, SF3B3, PSMC5, EEA1, ABCD3, ADAM28, SACK1A, TBC1D15, TP53BP2, RSU1, RELA, AGRN, SHD, SHC1, TWIST1, AR, RPS3A, CDK9, UBA52, MYH9, NUDC, TUBB4B, BCAP29, TAB1,
ZFP36L1, ATP6V1B2, PSMD2, CCT4, GFPT1, RPS4X, RPS18, PRPF4, HNRNPL, RPN1, MAPK1, ATM, PFKP, TFRC, OXSR1, TYK2, HAUS3, ARAP3, EPHB4, BICD1, NAAA, BCR, ANGPT1, CTSA, RAB23,
KRT73, DUSP6, DIAPH1, PKMYT1, TCF20, EDNRB, SCYL1, HLA-B, MAPK9, KRT15, S1PR2, PKN3, MARK3, CASP3, SEC31A, RRAS2, RACGAP1, MITF, RAB18, BNIP1, PSMA6, RAB20, TMEM94, ILKAP, ANXA4,
DUSP3, ANXA2, ARHGAP8, MARCKSL1, SNX27, TP53BP1, ERBIN, CLASP2, STX12, PLIN3, DNMBP, FIG4, RPS3, ZWINT, MAD2L1, LRCH4, H2BC9, MAPK3, RIPK2, LMO7, ETV1, GRK2, KIFC1, SNX17, PLA2G4B,
PHC1, ARFGEF1, FGR, KRT13, SCP2, ARFRP1, TP63, ELP4, HGS, NOP2, PRKCB, EIF2B2, IDS, KRT78, AURKB, GOLPH3L, BCAP31, IFNG, ACVR2B, FER, RALA, HAX1, MKNK2, SERPINB12, ASPSCR1,
NUAK1, PRKAB1, CLCN7, VRK1, ITGB4, SMC2, AIDA, HNF4A, KPNB1, CDK5, CLTC, AZI2, LIMK1, LARS1, SQSTM1, CDC23, GOLT1B, IARS1, CDC25A, AFF4, BMI1, MVB12A, ARF6, RHOG, NSF,
SF3B4, STAU1, PHLDA2, RHEB, YWHAG, RPLP0, ALPK3, RPS19, MAP3K1, GDF15, DDB1, CSNK1G3, TFCP2, FYN, RHOT1, C2CD5, ARHGAP9, CHP1, WDFY1, MAP4K2, HNRNPU, EIF3F, CSNK1E, PLCB1, HNRNPAB,
ACAP2, TOM1, RPL31, HNRNPD, NKTR, MAX, CAPRIN1, PLEKHF2, ABL2, SF3B1, GOPC, TSC1, RPL6, WASH2P, PAK6, ACTB, ARHGAP35, SNX2, ACOT8, STAT6, ANGPT4, BCL2L1, SKP1, PRKAB2, ATF2,
RUVBL2, RPL13A, ERGIC2, HOOK2, EXOC3, RPL19, TCP1, SAR1A, RAN, RAB9A, OBSL1, EEF2K, CAMK2D, VPS4A, COQ8A, RAPGEF4, HNRNPUL2, ZNF326, KRT7, PSMA4, RAP2B, DDX5, IKBKB, FPR1, HLA-C,
RANGAP1, RPL7, STX17, KAT2B, FASN, VAMP3, ARF4, RAB10, AKT1, CFL1, ENO1, STAT5B, AIMP1, SNX1, CAB39, MEF2A, CDC42BPG, TWF1, ERLIN2, PLEKHA5, CISD2, PRKAR2A, TP53, TJP1, PSMD4,
BIN1, SH2D1A, PDCD4, STAT5A, FOS, ACVR1B, SRP9, CREBBP, HSP90B1, MAPK8, SNTB2, HTT, DUSP4, KDR, MEF2C, PHB1, TGFBR1, PSMB1, RPS8, MYBBP1A, ARL6IP1, ZWILCH, RPL10, PPP2CA, HIP1,
KRT19, KLC2, GADD45GIP1, TRAF6, VEGFA, PIGK, ELMO3, ARL8A, ELK4, MOSPD2, CACYBP, ELP1, SRF, SMC1A, RSF1, ADAM10, ATG4B, VTA1, SGPL1, SACM1L, PSMC6, GNAQ, AP1G1, RPS6KA1, H2BC12,
VAMP7, MAP1B, DYNLRB1, HNRNPUL1, PSMB4, TCF3, NEK9, PXN, ADAM17, DHX15, POLR2A, CHD4, RAB35, PTPN6, PKN1, STAT4, TAP1, STAT1, WASF2, BLOC1S2, ANXA5, GOLGB1, ARCN1, FUBP1, MARK2,
STXBP3, GTPBP1, ARHGAP18, TUBB3, BMPR1A, PLK4, CENPV, PAK4, PDZD8, STX18, BCL2, MUC12, ARL2, CHEK1, MARK4, H2BC5, GALC, VARS1, EIF2AK4, RRP1B, CDC42SE2, ZFPL1, GMFB, F3, CIB1,
PDS5A, H2BC1, ROBO1, RAB1A, FGFR1, NCF1, NUMA1, PRKCE, MAPKAPK2, CCNT1, XPO1, PLEK2, TESK2, DCTN3, EIF2S1, PLK1, BTK, ATR, HTATSF1, PPP1CB, CDC42BPB, PACSIN2, H2AC7, FGD4, ATP6V1G1,
GNL3, PRKDC, PPP2R2A, LGMN, PSMD13, ACACA, CLN5, DSP, CPNE1, GOSR2, HCK, ARHGEF2, TMX1, PIK3R1, HCFC1, RPL27A, DSG1, OXCT1, RARG, STAB2, PPP1R9B, VAPB, DUSP8, PTPN7, RPL37A,
ARHGEF26, ANAPC7, PDCD6, STX16, HSPA8, TYMS, RANBP2, UPF1, ACTN4, PRKAG1, HNRNPF, NR3C1, RPL5, UNC93B1, RAB11B, FLNA, MVP, KRT8, S100A9, ADRB2, H2AB1, NCK1, TBC1D9B, GNAI1, RPL35A,
RPL18, JDP2, RPS12, HDGF, TGFBRAP1, SLC25A33, AHNAK, EEF1G, RAB43, HTRA2, ERGIC1, TGM3, HRNR, SNAP23, ANXA6, NTF3, ARRB1, COPA, RPS2, ATP6V0C, MAPK7, SEPTIN14, DNM1L, PTPN1, ATP6V1H,
APPL2, DYNC1LI1, MAP2K2, PLEKHA7, AP3S1, CDIPT, CSK, IST1, CDK2, GOLGA7, EZR, RAB5B, PSAP, PSEN1, NPM1, SCN8A, COG5, PIN1, NFATC1, PKM, PCYOX1, RAB5C, ARL1, YBX1, STARD10,
EPRS1, NCK2, ARAF, ILK, HIVEP1, ACTL6A, CBX2, SCFD2, SUPT20H, EPHA7, ARL15, CASP8, JAK2, CAD, EIF3C, RBMX, CCT6A, RBSN, SH3GLB1, EHD1, ATG9A, TUBA4A, JAK1, PITPNM1, RPS15A,
CSNK1G2, MAP4K5, MYEF2, SCARB2, CDK11A, PITPNB, WEE1, PTK2B, ALDH3A2, RBX1, PRKAG2, PPP1R7, AHRR, EIF2B4, EIF3G, PRKD2, DUSP22, ARF1, MAOA, KRT5, SYNJ2BP, MAP3K6, COL8A1, H2AC4, DUSP16,
SNRPE, RPL12, ARFGEF2, HDAC6, LRP10, SMC3, CHD3, JAK3, TAOK1, RPS6KA6, ABI1, TP73, DUSP1, SLC6A4, FES, KIF4A, VPS35, RB1, HSPA4, AURKA, MAPK6, EPB41L5, GNA11, ANAPC5, SH3BP1,
NF1, RET, DCLK3, SMC4, PRKCD, IGF2BP1, EGFR, PIP4K2C, NEDD1, LAMP2, XRCC6, CDC5L, PRPF8, H2BC15, MAP3K4, ARL8B, DCTN2, HIPK1, OSBPL3, GBA1, WASHC2A, SCMH1, GPRC5A, MKNK1, NUCLEOLIN,
EIF2B1, COPE, MAP3K5, DNM2, BLOC1S6, FLNC, KRT10, LEMD3, MEF2D, HSPA5, EEF2, PLG, EPHB1, ILF2, TUBGCP2, CHMP5, CCDC50, LMNA, ALB, PPP4R3A, CCND1, CCT3, NME1, KLC4, EEF1D,
DOK1, RPL18A, PLA2G4A, GEMIN5, PHC2, TLN1, SNRNP200, EP300, SRPK1, RAP1A, IFNGR1, ANXA11, KRT80, PDIA4, BAZ1B, MBP, SEPTIN9, DUSP2, USP8, AGK, RAB7A, GNAI2, CADPS2, MYC, PHLDA3,
ATP6V0D1, VPS33B, GAA, CALR, CTNND1, TXLNG, ATP6V1D, INTS6L, STARD5, USO1, HDAC3, XPO7, TAP2, ULK3, CHRNA7, PLEC, MTOR, NCAPG, BTRC, PSMD1, TELO2, RUFY1, SPTBN1, FUS, STK33,
SRP14, PLEKHH1, STXBP2, EXOC8, RPL23A, KRT1, RAB1B, GSTP1, RPS9, CD40, GRTP1, VAPA, CSE1L, PIK3C2A, GNG2, MAP3K12, SLC30A9, LANCL1, MEF2B, TUBA1B, PAK3, GIGYF2, CHMP2A, RPS16, GCN1,
XRN2, HACD3, HSF4, TPR, SEL1L, NCOA3, TNK2, SDF4, RABL2A, ROCK2, WDFY3, SIK3, COPB2, KIF20B, AP3B1, SGK1, NIBAN2, CKAP5, BRD3, CDKN1A, PRKCA, MIDEAS, TTC19, SELENBP1, RPS7,
CCDC8, CDK12, PIP4K2B, COG4, H2BC3, EPS15, NUP153, CSNK1A1L, ATP6V1E1, OSBP, TRAPPC4, YY1AP1, TRAF2, HMGB1, STK39, MAPK13, KLB, ERLIN1, TTI1, PITPNA, STEAP3, GADD45A, SUB1, GNB1, SMAD9,
UBC, PSMA7, AP2A2, PSMC4, H2AZ1, SNX9, EIF3D, RPL7A, MAP2K6, MAPKAPK3, TMEM63B, PRKACA, RPL27, SYNE2, SEC61A1, RAB3GAP2, SNX3, BLOC1S1, DYRK1B, TTN, ATP2A2, LYN, RPS25, CNN2, PSMD3,
EDN1, AIMP2, AKT1S1, RRAS, COPB1, PSMD12, CAT, TBC1D17, CDC25B, RPS20, SPC25, HNRNPA1, HSD17B4, PABPC4, RPS6KA5, TCEAL1, ELP2, CEP164, COPS5, CTNNB1, SNF8, MYO6, SNX15, CALM1, SCAMP4,
KIF1A, SPEG, POLR1C, NAGLU, H2BC12L, KRT17, IL4, DNAJC10, CUL7, CDK1, SPTAN1, PPM1B, NONO, PRMT1, SNX5, HNRNPM, STAMBPL1, LARP4B, STARD7, TAOK3, ARHGAP1, ALDOA, RAB8A, FLG2, BRAF,
MAP3K10, STK4, FRMPD3, SYK, CKAP4, SEC22B, FRK, ERGIC3, CSNK1D, PLCB3, DGKK, ZNF142, VPS39, LYZ, TEK, DNAJC13, EIF4G1, ESYT2, PDK3, DLST, FLOT1, TSG101, NFATC2, RAB6A, JUN,
PRAF2, PSMC3, EPS8, NRBP1, HSPA1B, SCFD1, SH2D3A, SMARCD3, TANK, DYNLL1, DHX9, GOSR1, NOXA1, ZW10, RABAC1, RPL3, CSNK2A2, EEF1A1, USE1, RAB14, ECPAS, PPP1CA, H2AC6, RIMS1, H2AC20,
USF1, PDS5B, RAP1GDS1, IL2RB, CLTA, PDCD6IP, LIMK2, PPP5C, VPS16, BLOC1S4, TNK1, HSP90AB1, EXOC2, RING1, NEK6, DGKQ, SEC61B, H2BC17, RPS6KA3, ATP6V1C1, RAB3GAP1, RAB21, GSK3A, PLS1, SEPTIN8,
PLEKHA1, EPHB3, ARHGAP12, GANAB, PMF1, LGALS3BP, CCND2, NFKBIA, ATF6, PDPK1, SMARCA4, STX3, PDX1, ADSS2, STK10, PTK6, GRAMD1A, MAP2K7, CPNE3, CBX8, PRKCQ, IPCEF1, PIK3C2B, EIF3B, CBX6,
H4C6, RACK1, SUMO2, KNTC1, SPR, H2BC26, ALYREF, SNRPD3, EPHA5, TSC2, EHD4, SFT2D3, CSNK2B, HNRNPR, FBXO22, STAT3, VPS25, SWAP70, SLC12A2, PPIA, TAGLN2, KRT6B, RABL3, LSG1, FLNB,
VPS26A, AP2M1, CCDC14, ARAP1, PPT1, MLEC, RPL13, ARHGEF1, TOLLIP, PHC3, CDX2, PPL, STK38, USH1C, SCAMP2, NF2, YWHAE, TAB2, NRAS, SNX6, NEK11, IFNGR2, ABR, RPN2, MET,
CAMK2G, PSMD11, SNPH, SEPTIN10, COPG1, MDN1, RPS21, CAMK1D, DOK2, ATG5, STX4, RPL30, ATP5F1B, CAMK2A, VIPAS39, IRAK1, FOXO3, RPS24, ACVR1, VCP, RPS10, DCD, MAPK15, GNAZ, RPS13,
ETV6, RPS6KA4, CDC25C, H2BC14, AP3M1, XPOT, GNAO1, SF3B2, RPS23, RPL14, TMED1, IL2, UHRF1, EXOSC10, STX5, LAMB2, RPS26, EIF3H, VPS52, PPARGC1A, DUSP10, CAMK2B, HAUS1, EIF2B5, GDI1,
SNX14, SNRNP40, MRE11, PLCB2, INPPL1, GAPVD1, PLEKHG3, MAP2K3, SIGMAR1, DCK, OSBPL10, EPS8L3, MYOF, SNAPIN, DSC1, VASP, CHMP1B, STAG1, TPX2, IL2RG, NCSTN, G3BP1, TNFRSF14, GRB2, SLK,
DUSP9, RAB19, ELP3, RPLP1, RPL11, ACOX3, MTREX, MAPKAPK5, EIF3A, SEPTIN11, STOML2, BCCIP, VTI1A, ERBB3, SMAD4, SNRPB2, USP11, IGF1R, SNAP29, SCAMP3, MOB1B, ANP32A, EPB41L2, RPL41, CCT2,
SHB, LRBA, PRPF6, GM2A, H2BC13, LARP1, FLII, ANXA9, YWHAQ, DDX20, KRT14, CPLX1, MAPK11, VPS33A, YKT6, ADK, MAP2K1, ARL5A, IGF2BP3, H2BC21, SRRM2, NAPG, MAP3K3, WDR1, ELK1,
CSNK2A1, VAV2, CAVIN1, RARB, MATR3, PTP4A1, HNRNPK, TBK1, HNRNPC, MELK, VPS45, SNX12, CCNH, MYO7B, STX7, KTN1, KRT18, GTF2I, URGCP, SRC, EXPH5, RPS6KA2, TXLNA, SP1, RAC1,
HSPB1, MAP3K7, EIF2AK1, DDIT3, KIT, STAM, SEPTIN2, EIF2D, CNPY3, ARRB2, JUP, S100A8, PTPN9, LAMP1, SNRPD2, SURF4, GEMIN4, GOLPH3, FGD3, VPS11, PPM1A, PPP2R1B, MON2, RPL17, GORASP2,
TMED9, POLR1A, MAFA, VPS51, HIP1R, SH3GL2, DOCK6, LAMTOR3, GNAS, BET1, MLLT1, EXOC5, SNCA, TFG, TUBB, TBC1D4, RTN3, CNBP, TMED2, SH3GLB2, TM9SF1, CRYAB, WLS, SACK1H, EIF2AK2,
EXOC4, DYNC1H1, SMAD3, IQGAP1, EXOC6, DARS1, VPS28, APOB, RUVBL1, AP2B1, RPL22, EWSR1, VAMP8, DDR1, MARS1, DYNC1I2, RASL11A, RAD50, MAP3K7CL, INSR, NTRK1, HSPA9, NLK, RARA, WASHC4,
PICK1, RPS27, AP1S1, SERBP1, STK3, H2AX, GYS1, NEU1, GOLIM4, OSBPL11, HNRNPH1, ETS1, SMAD2, MARK1, MAPK8IP3, CD40LG, TLN2, HSPD1, H2AC19, REPS1, HEBP1, ATG3, DYNC1LI2, PTPN18, JUNB,
RIPK1, MAZ, ANGPT2, NIP7, FANCI, PSMC1, CDK3, COPZ1, MCM2, BRD4, LIMA1, IL4R, DSCAM, CSNK1G1, GJA1, MAP2K4, CLK1, ACSF2, USP9X, ANKRD11, CREB1, CDK7, PGAM5, PABPC1, ANXA7,
HNRNPA3, EFTUD2, H3-3A, ELK3, BLK, ZFYVE1, BMP2K, DUSP7, CBL, HBP1, TUBA1C, RPL4, DIDO1, ATG7, DTNBP1, THOC2, DST, CDC42, EPO, YIF1A, VPS29, LGR5, PRKAA2, PTPRR, FNBP1L,
NSUN2, RAB5A, TBC1D10B, ARHGEF10L, GAK, RPS11, AP1M2, PHB2, EIF3I, MAP1S, SF3A1, RHOT2, IL2RA, YES1, VPS4B, HSP90AA1, MNAT1, PLCG2, ABL1, SLC9A1, LIN7C, UCHL3, RANBP1, ARG1, CLPB,
MYL6, PLEKHA2, TMED10, WASL, NAP1L1, RPL23, RABEP1, DOP1B, SEC16A, LSP1, SEC23A, STK16, PDE4A, SYNCRIP, GNA14, H2BC7, RBBP7, SMAD7, UGT2B10, VPS36, GSK3B, PLCG1, GLYR1, H3C15, RHOF,
STRAP, SPECC1L, PML, ANKFY1, CCM2, ELAVL1, GOLGA2, ARHGAP17, SCAMP1, GSN, CANX, RPS14, ATAD3B, TRAPPC3, VAC14, SFPQ, KIF5B, GRWD1, PTBP1, ATP5F1C, ECSIT, ASAH1, HOOK1, SEPTIN7, TNFAIP8,
PRKCSH, KRT4, PSMC2, RPS29, TNPO1, ATP6V1C2, TRIM28, EXOC7, MAPK10, CEBPB, YWHAZ, H1-1, RPL15, FRYL, PRDX1, FKBP8, RPS5, AAK1, MAP3K11, PRKAA1, SEC61G, KRT6A, VPS18, ZNHIT1, RAB25,
MAP3K2, YBEY, COG3, SRSF5, CALCOCO2, TBKBP1, CDK4, SPAG9, KHDRBS1, PSMA2, EIF3J, PKN2, LSM14A, KRT2, RPL10A, KARS1, DLAT, RAB33B, NUP50, KRT77, RPL8, GAPDH, SIK2, CD4, CHMP1A,
RIN1, IKBKE, FERMT1, NTRK3, TH, HDAC1, HSPH1, RAB2A, DDOST, RRBP1, KIF2A, XPO4, GBF1, TRAPPC5, ACTA1, ITPK1, EPS8L2, RPL24, PCTP, TEC, BLOC1S5, PDHB, NAT10, TLE5, QARS,
MAPRE1, AP3D1, KRT9, ATP5F1A, CSNK1A1, TJP2, EPOR, NEB, PUF60, SFT2D2, IQGAP3, ZAP70, ESR1, BAZ1A, PTPN11, RARS1, CBX4, TNIK, HNRNPA2B1, RABL6, GNAI3, CUX1, RAB13, RIF1, NQO2,
GRIPAP1, PRPF19, ANXA3, COMMD3, GDI2, OSBPL8, CCT7, SNX8, EPPK1, WASHC5, IPO7, PDHA1, KIF11, PIM1, EIF3L, EPHB2, PTK2, CHLSN, H2BC11, PI4K2B, NAPA, PAK1, IQGAP2, RPS6, ACVR2A,
EPB42, ROCK1, RMND1, CAMKK2, CCDC97, MSH6, EIF4E, BAIAP2, ACOT11, RIC8A, EIF3E, EXOC1, KHSRP, SNX13, CDK13, KLC1, PIK3R4
